Factor: Mllt3 (myeloid/lymphoid or mixed-lineage leukemia; translocated to, 3)
Species: Mus musculus
Database: ChIP-Atlas target genes
Method: ChIP-seq peaks within 1 kb of the transcription start site, averaged over public experiments; at most 1,000 genes are listed

Genes ranked by mean peak score (1000):
Trip4, Phtf1, Psma1, Dennd5b, Etfbkmt, Purb, Snx13, Pex3, Adat2, Eya1, Ppwd1, Cenpk, Slf1, 2210408I21Rik, Jmjd1c, Tsc22d2, Copb1, Mrps21, Fbxo11, Asmt, Pde3b, Zbtb26, Rabgap1, Rev3l, Appl1,
Zfp944, Zfp758, Tcf12, Pus10, Ndufc2, Krit1, Ankib1, Zfp943, Zfp942, Ube2k, Smim14, Chd9, Fcho2, Zfp280d, Pds5a, Phip, Reep3, Slmap, Tbc1d5, Rb1cc1, Ints10, Csnk1g1, Wnk1, Tmem126a, Cstf3,
Tnpo1, Nemf, Cdkn2c, Rsbn1l, Rad1, Brix1, Oasl1, Rdx, Npas4, St8sia4, Pms1, Ormdl1, Satb1, Ppp4r3b, Arid2, Anapc10, Abce1, Mllt10, Mrps18c, Helq, Stx18, Dnajb4, Sugct, Mplkip, Hmgxb4,
Wac, Mtbp, Mrpl13, 5730455P16Rik, Erbin, Baz2b, Aven, Arf4, Ap4e1, Mettl15, Cenpv, Mphosph10, Mcee, Trmt10c, Arf6, Mettl18, BC055324, Lpar6, Rpl7l1, Tcea1, H3c6, Commd2, Pfdn5, Lnpep, Sdccag8,
Pdcd11, Cep170, Atp5mk, Dnaaf2, Hipk3, Pigl, Ncor1, Pole2, Vcpip1, Snap23, Klhdc4, Calcrl, Psmc2, Nipbl, Ap3s2, Senp6, Ndufs3, Kbtbd4, Lrch3, Hagh, Fahd1, Gpr19, Ndufaf1, Zfc3h1, Nbdy,
Rsbn1, Dnajc1, Ldah, Rap1gds1, Zmpste24, Myo5a, Rnf13, Trappc6b, Ppil3, Nif3l1, Slc7a8, Epha7, Eif2b3, Pip4p2, Pde12, Mtln, Klhdc2, Zfp369, Mrpl42, Srek1ip1, Cwc27, Naa16, Snrnp200, 1810024B03Rik, Taco1,
Rpf2, Usp47, Rnf125, Itgb3bp, Efcab7, Wdhd1, Socs4, Irak1bp1, Thoc1, Prorsd1, Lcorl, Srp54a, Mterf1b, Actr6, Cr1l, Csnk1g3, Pot1b, Pbx3, Mnat1, Gpbp1, Tacstd2, Wdr77, Atp5pb, Crebzf, Nup155,
Glg1, Qki, St7, Rel, Ssbp2, Atad5, Psmd9, Nt5e, Fibp, Pank1, Tmem126b, Ticam2, Ube3a, Gpn3, Fam216a, Arid1a, Ints7, Dtl, Sec61g, Nudcd2, Hmmr, Tax1bp1, Tdp2, Acot13, Gls,
Fbxw7, Rock1, Naa30, Fndc3b, Edc4, Scaf11, Nfatc3, Faf1, Psma5, Rps27l, Eml5, Gemin2, Cpped1, Trp53rkb, Frg1, Rnf113a2, Sgk3, Pigbos1, Pigb, Ap3b1, Fbxw11, Trps1, Wdr76, Mfap1a, Stil,
Prdm2, Zscan29, Lmo2, Kbtbd6, Hjurp, A730008H23Rik, Sav1, Mterf1a, Rfesd, Serinc1, Ecpas, Rhoh, Khdrbs1, Kbtbd3, Aasdhppt, Tyw1, Sbds, Rps29, Psma6, Cox16, Mrpl30, Mitd1, Pxk, Ddhd2, Sspn,
Zfp800, Ppid, Pkd2l2, Zmat5, Uqcr10, Sypl1, Sinhcaf, Eed, Slc33a1, Rap2b, Fbxo30, Cntrl, Serinc4, Hypk, Arid1b, Nf2, Iars1, Taf12, Senp7, Prpf38a, Orc1, Mrps30, Mrpl21, Ighmbp2, Cops4,
Dus4l, Cog5, Mc5r, Tm9sf3, Immp1l, Elp4, Plscr1, Ap1ar, Dab2, Cpsf6, Timm9, Mrpl44, 2700049A03Rik, Rpain, Hltf, Dnajb12, Ell2, Slk, Rpl36al, Mgat2, Ggnbp2, Dapp1, Pex2, Zcchc8, Ankrd44,
Dus2, Ddx28, Prpf38b, Sass6, Hyls1, Commd1, Zc3h12c, Tpr, Odr4, Trpm7, Smc4, Ift80, Ccnc, Srp54c, Srp54b, Stag1, Klhl20, Dis3l, Sec23b, Npat, Atm, Atl2, Trmt1l, Trip11, Swt1,
Skida1, Mtr, Mrpl53, Tent5a, Lrp12, Ep300, Polr3k, Bard1, Ndufaf7, Cebpz, Lsm14a, Kras, Chordc1, Ybey, Mcm3ap, Mns1, Fndc3a, Dars1, Plekhf2, Sppl2a, Ist1, Zscan30, Ogfod1, Nudt21, Tmem70,
Mki67, Mis18bp1, Nceh1, Mtdh, Zc3hav1, Coq3, Lig3, Kif15, 1110059G10Rik, Zfp955b, Sec31a, Ddx42, Chd2, Ccdc47, Rsph3a, Myg1, Dek, Pot1a, Ptgr2, Zfyve16, Dipk2a, Rnf217, Terf1, H4c11, Srsf11,
Ppme1, Lrrc40, C2cd3, Anxa7, Aftph, Ska3, Mrpl57, Cacybp, Numa1, Irak2, Rbbp5, Pggt1b, Zfp81, H2bc4, H2ac6, Ncapg, Herc1, Zfp770, Umps, Stk17b, Lin7c, Atp6v1h, Nudt5, Cdc123, Dclre1b,
Ap4b1, Rsph3b, Riok1, Morc2a, Dcp1a, Cage1, Tmco1, Dynlt2b, Zfp961, Med13l, Mtch2, Apbb1ip, Adam3, Nudt2, Kif24, Cat, Depdc1a, Ctsc, Tmem68, Tgs1, Haus6, Emc4, Cyb5b, Tmed5, Stim2,
Mob1a, H2bc12, H2ac12, Ccdc18, Nme1, Adam10, Tnfrsf21, H2bc24, H2bc23, H2ac24, H2ac23, Abcb7, Zfp422, Phf14, Zbtb18, Cdc42se2, Ahcyl2, Gtpbp8, Eif3e, Wdr12, Top2b, Rars2, Orc3, Carf, Sgpp1,
Eif3j2, Eif3j1, Cd14, Setdb2, Gm45935, Cab39l, Wipf1, Sec13, Osgepl1, Cdk5rap1, Ccny, Uchl5, Ro60, Gatad1, Tbc1d19, Eif4g3, Sgo1, Hmox1, Trim23, Trappc13, Shld3, Ccnt2, Nop14, Grk4, Ctr9,
Rasa1, Gpcpd1, Gemin6, Cdc42ep3, Zfp955a, Uros, Bccip, Pnp, Zfp956, Tsn, Slc19a2, Aaas, Hexim1, Ddx50, Xpo5, Polh, Rbm12b1, Eral1, Ptpmt1, Klhl41, Ints12, Gstcd, Aar2, Tet2, Sem1,
Hells, Parp9, Dtx3l, Sgtb, Nln, Mgat5, Acbd5, Dipk1a, Suz12, Slc16a1, Rab8a, Pdss1, Snx9, Psme4, Ndufaf5, Gm33989, Esf1, Ccdc17, Zbed4, Wapl, Zbtb6, Tasor2, Ppig, Ipo8, Dhrs7b,
Ppat, Paics, H3c7, H2bc9, Gm5165, Emc7, Acadl, Hspa5, Dpy30, Macir, Zcchc2, Rnf11, Gpbp1l1, Pigm, Crlf3, Palb2, Exd1, Dph7, Dctn5, Dbr1, Chp1, Utp6, Mageb3, Ctdspl2, Kif18b,
Fbxo9, Cilk1, Cdk8, Wdr53, Ulk2, Fbxo45, Kbtbd7, Srr, Smg6, Nrdc, Ints14, Cdk6, Amfr, Psmb1, Ppib, Ndufs4, H2bc11, H2ac11, Grpel2, Gabpb1, Tmem250, Tmem186, Pmm2, Snrnp27, Prkacb,
Gbe1, Xpo4, Fem1c, Tefm, Stxbp4, Cox11, Med13, Lrpprc, Klhdc1, Dcun1d5, Dzip3, Cip2a, Ttc4, Hectd1, Uqcrb, Ramacl, Trappc8, Rpl15, Nkiras1, Fam149b, Ecd, Akr1a1, Nadk2, Dph5, Zkscan3,
Lta4h, Dstn, Spidr, Rab27a, H2bc6, Sumo1, Sfi1, Ska2, Rps27rt, Rab13, Prr11, Umad1, Rpa3, Micu1, Ddx20, Blvra, Actr2, Smim19, Slc20a2, Oip5, Nusap1, Mef2c, Arap2, Wdr74, Otud4,
Nkap, Cdkn2a, Zfp609, Vdac3, Rptor, Prmt7, Mdm2, Ppp2cb, Ahsa2, Zkscan8, Ugcg, Timm23, Ppp4r3a, Parg, Ankrd13c, Zfp266, H3c2, Tma16, Lyst, Arhgap10, Ubr2, Osbpl9, Larp1b, Dnajc15, Tab2,
Rab32, Psmc6, Kdm6a, Snupn, Parpbp, Nup37, Cenph, Itga4, Nsa2, Gfm2, Zdhhc21, Sec11a, Pus7l, Irak4, Brf2, Pcnp, Cbfa2t2, Slc25a36, Foxp4, Celf1, Aldh4a1, Sf3a3, Sdha, Poli, Nek7,
Mms22l, Eif2s2, Ccdc127, Zranb2, Bltp3b, Spcs1, Rexo5, Gm10033, Glt8d1, Eri2, Ezh2, Syne1, Pik3cb, Ncstn, Copa, Zfp472, Vps13b, Sdcbp, Rilpl2, Chac2, Kdm2b, Birc6, Alyref2, Tbc1d22a, Prim2,
Lyn, Alg9, Itprid2, Etf1, Casp8, Srsf2, Rgcc, Qser1, Pum2, Ppa2, Exosc9, Nsmce3, Lrif1, Gm38396, Dtwd2, Foxn2, Cdc73, Smyd3, Prdx1, Grcc10, Eif2s1, Edrf1, Atp6v1d, Rpl9, Lias,
Ier3, Hnrnpdl, Flot1, Enoph1, Stom, Dcaf10, H4c3, Dnajb6, Tex9, Six1, Obi1, Mphosph8, Timcc, Cdc7, Zfp991, Slc35a5, Rttn, Rpe, Atg3, Tube1, Thumpd3, Krr1, Fam229b, Usp33, Sltm,
Slc31a1, Rbm12b2, Nvl, Micu3, Lrrc57, Haus2, H2bc8, H2ac8, Fkbp15, Zdhhc5, Tmem60, Rhot1, Phtf2, H2bc15, H2ac15, Tec, Slc60a2b, Fbxo8, Eif3m, Cep44, Zeb2, Memo1, Fbxl20, Wls, Mrps31,
Mrpl1, Cast, Ago3, Timm17a, Atad2b, Nsf, Eps15, Dram2, Crkl, Cept1, Brip1, Zfp101, Trim59, Zfp830, Vps37a, Myl12a, Cnot7, Cct6b, Atf6, Kyat3, Exoc5, Ap5m1, Agl, Aarsd1, Zfp960,
Zfp763, Ipp, Cdk11b, Zfp87, Polr2b, Phc3, Noa1, Esyt2, Cpne3, L2hgdh, Dmac2l, Crem, Clspn, Amd2, Amd1, Trmt5, Tra2a, Tmem223, Slc38a6, Cnot8, Ccdc15, Zscan26, Wdr11, Ift56, Cdc50a,
Tmem234, Ssh2, Spred1, Slc38a1, Sar1b, Psma2, Prkag1, Plin2, Pak1, Mrpl32, Elp1, Eif3i, Abitram, Tnpo2, Kif22, Ankrd17, Nab1, Mctp1, Hipk1, Zmym1, Zfp97, Wbp4, Sqle, Rnf103, Elf1,
Zwilch, Xpnpep3, St13, Rpl4, Rnf135, Pcbp1, Nmd3, Col19a1, Ift38, 1700037C18Rik, Ube2q2, Zfp61, Pfn4, Btbd8, Adat1, Ercc5, Srprb, Nfxl1, Gxylt1, Cd200r1, Tspyl1, Nr4a2, Sra1, Snapc5, Ndufa2,
Ndc80, Ik, Thyn1, Acad8, Dnajc24, Dap3, Zzef1, Ranbp6, Ldlrad4, Gnpda2, Cyb5d2, Zfp341, Zcchc17, Tcaim, Snrnp40, Slc25a40, Ipo7, H2bc21, H2ac20, Fam43a, Dbf4, H4f16, Drg2, Prdx3, Ppp1r8,
Mmaa, Trit1, Mtif3, Kansl1l, Fbf1, Synj2bp, Inip, S2bpcox16, Atp2a2, Usp48, Srek1, Sod2, Fmr1, Fam76b, Cep57, Yae1d1, Mex3c, Cpox, Zbtb44, Rfxap, Pms2, Pfkfb3, Marchf7, Inpp4a, Donson,
Aimp2, Tcam1, Atp2b1, Sec61b, Rpusd4, Sir2l1, Alg2, Serac1, Septin7, H3c13, H2bc18, Gtf2h5, Csf1, Samtor, Zfp119b, Uxs1, Tnpo3, Wdr3, Luc7l2, Gtf3c3, Arl6ip5, Spry4, Ppp2r5e, P2ry2, Lnpk,
Atg4c, Ssu72, Rbm26, Pinx1, Top2a, Sesn1, Dnai4, Pcmtd2, Mier1, Hnrnpc, Atp10a, Ap1g1, Wasf1, Hnrnpf, Cdc40, Vps45, Qtman, Trio, Nup54, Mpp1, Arcn1, Stat2, Smc6, Gen1, Cdk13,
Rcn2, H3c3, App, 2300009A05Rik, Arfip1, Zfp398, Rnf149, Galnt3, Fhip2b, Btbd7, Apobec1, Cep15, Nars2, Atad2, Vps54, Stard6, Spg7, Slc25a32, Pigq, Fam221a, Dcaf13, Ciao2b, B4galnt1, 4930503L19Rik, Tmem131l
